# acetylcholine-gated channel complex

Organism: Bos taurus
Source: Gene Ontology annotations
Aspect: cellular component
Evidence codes: IBA biological aspect of ancestor; IEA electronic annotation; ISS sequence or structural similarity

A homo- or hetero-pentameric protein complex that forms a transmembrane channel through which ions may pass in response to acetylcholine binding.

Genes annotated directly (5):
- CHRNA7 (cholinergic receptor, nicotinic, alpha 7): part of, ISS; IBA
- CHRNB2 (cholinergic receptor nicotinic beta 2 subunit): part of, IEA
- CHRNA9 (cholinergic receptor nicotinic alpha 9 subunit): part of, IEA
- CHRNA3 (cholinergic receptor nicotinic alpha 3 subunit): part of, IBA; IEA; ISS
- CHRNB1 (cholinergic receptor nicotinic beta 1 subunit): part of, ISS; IBA; IEA

Genes annotated directly: part of, IBA; IEA (6):
- CHRNA2 (cholinergic receptor nicotinic alpha 2 subunit)
- CHRNA4 (cholinergic receptor nicotinic alpha 4 subunit)
- CHRNA5 (cholinergic receptor nicotinic alpha 5 subunit)
- CHRNA6 (cholinergic receptor nicotinic alpha 6 subunit)
- CHRNB3 (cholinergic receptor nicotinic beta 3 subunit)
- CHRND (cholinergic receptor nicotinic delta subunit)

Genes annotated directly: part of, IBA (4):
CHRNA1, CHRNB4, CHRNE, CHRNG

Identifier: GO:0005892
Synonyms: nicotinic acetylcholine-gated receptor-channel complex
Parent terms: is a monoatomic ion channel complex; is a plasma membrane signaling receptor complex
